Set: Bullous Pemphigoid
Species: Homo sapiens
Database: Harmonizome dataset DisGeNET Gene-Disease Associations
Description: An autoimmune disease of skin and connective tissue characterized by large blisters. (Human Disease Ontology, DOID_8506)
Link: https://www.disgenet.org/browser/0/1/0/C0030805
Set type: disease
Association: gene-disease associations curated from genetic association studies
Measurement: genetic association by data aggregation from genome-wide association and other genetic association studies

Genes (123):
CD55 TNFSF12-TNFSF13 GPT ITGA6 LAD1 IL10 IL17RB RNASE3 IL1B SELE SOAT1 TIMM8A IL23A POSTN ABCC11 IFNA1 PRPF6 BDNF IL24 IL17A IL17RC PPBP TNF DPP9 MMP12
CD163 TNFRSF12A ITGB1 C3 CYP2D6 IL4 DOCK3 HLA-DQB1 MRC1 MED1 IL22 TSLP IL1A VCAM1 PLEC PLG DPP7 MAPK1 BCL2 PKD1 MUC1 IFNG ADAM10 ITGB3 MS4A1
MMP9 HSP90AA1 CD22 CD40 IL31 IL13 IFNA13 SLC5A2 CCL18 DSP CASP3 CD274 TGFB1 RBM45 CYP2B6 ABCC8 DSPP HLA-DQA1 CCL17 KRT20 CCL22 VEGFA TXNRD1 ABCB1 C9orf72
CXCL5 DSG1 DST GLP1R AQP3 FOXP3 CXCL8 DSG3 HLA-C IL5 S100A8 MIF ICAM1 IL17B CSF2 HLA-DRB1 NR3C1 S100A9 IL1RN SELP TNFSF12 SELL SEMA4D RAC1 CXCL10
DPP4 FAS ISG20 HSD17B6 EPHB2 CD46 IL2RA FCGR3A MMP3 CCL26 C5AR2 GLB1 SELPLG RNASE2 IL17RA PEBP1 CCL11 ITGAM COL17A1 ITGB4 PDCD1 ZAP70 SEMA6A
